Compound: FM-381
Species: Homo sapiens
Database: Probes & Drugs

Targets (5):
- TYK2 (tyrosine kinase 2): covalent; biochemical pActivity 5.64
- JAK1 (Janus kinase 1): covalent; biochemical pActivity 6.73
- BTK (Bruton tyrosine kinase): covalent
- JAK2 (Janus kinase 2): covalent; biochemical pActivity 5.96
- JAK3 (Janus kinase 3): covalent; biochemical pActivity 8.38; cellular pActivity 6.62
